Organism: Homo sapiens
Source: Harmonizome dataset GeneRIF Biological Term Annotations
Set type: biological term
Association: gene-biological term associations from literature-supported statements describing functions of genes
Measurement: association by literature curation

Genes (20):
ATOH7, COIL, EGOT, GAS5, GHRLOS, IGF2R, LARP7, LRRFIP1, MALAT1, MBP, MIF-AS1, NEWENTRY, NSUN2, PCA3, RBM7, RNASE2, RNU2-1, SNCA, TINCR, TNF

Gene set: ncrna
